epithelium regeneration (GO:1990399)
Drosophila melanogaster, FlyEnrichr library GO Biological Process GeneRIF

Set type: genes linked to the term through PubMed papers that mention both

Genes (14):
- grh (grainy head)
- CYLD (Cylindromatosis)
- sd (scalloped)
- bsk (basket)
- PlexA (Plexin A)
- cnc (cap-n-collar)
- Stat92E (Signal-transducer and activator of transcription protein at 92E)
- hop (hopscotch)
- Rab10 (Rab10)
- kug (kugelei)
- vvl (ventral veins lacking)
- yki (yorkie)
- wg (wingless)
- Lar (Leukocyte-antigen-related-like)
